guanylate cyclase activator activity
Xenopus tropicalis, Gene Ontology annotations

Binds to and increases the activity of guanylate cyclase.

Identifier: GO:0030250
Parent terms: is a cyclase activator activity; is a guanylate cyclase regulator activity
Child terms with annotated genes: calcium sensitive guanylate cyclase activator activity (7)
Aspect: molecular function
Evidence codes: IBA biological aspect of ancestor; IEA electronic annotation

Genes annotated directly (3):
- guca2a (guanylin-like): enables, IEA
- LOC116410927: enables, IBA
- LOC116411074 (guanylin-like): enables, IEA

Further genes annotated to more specific terms (7):
guca1b, guca1c, guca1a, ncs1, guca1al, guca1bl, LOC100379842
